# NONMMUG013022

Organism: Mus musculus
Source: miEAA, NPInter mature

microRNAs (25):
- mmu-miR-1928
- mmu-miR-376c-3p
- mmu-miR-190a-5p
- mmu-miR-488-3p
- mmu-miR-155-5p
- mmu-miR-6383
- mmu-miR-497a-5p
- mmu-miR-320-3p
- mmu-miR-449b
- mmu-miR-590-5p
- mmu-miR-34c-5p
- mmu-miR-342-3p
- mmu-miR-7002-3p
- mmu-miR-449a-5p
- mmu-miR-876-5p
- mmu-miR-449c-5p
- mmu-miR-190b-5p
- mmu-miR-218-5p
- mmu-miR-186-5p
- mmu-miR-6240
- mmu-miR-495-3p
- mmu-miR-34b-5p
- mmu-miR-338-3p
- mmu-miR-93-5p
- mmu-miR-1192
